microRNA set: GO0061298 retina vasculature development in camera type eye
Species: Rattus norvegicus
Database: miEAA, miRWalk GO mature

microRNAs (1):
- rno-miR-494-3p
